Organism: Caenorhabditis elegans
Source: Alliance of Genome Resources curated wild-type expression

Genes expressed here (28):
- osm-12 (BBSome complex member bbs-7): (Nematoda Life Stage, in situ reporter) PMID:14520415
- bbs-5 (BBSome complex member bbs-5): (Nematoda Life Stage, in situ reporter) PMID:15137946
- arl-13 (ADP-ribosylation factor-like protein 13B): (Nematoda Life Stage, in situ reporter) PMID:15314642
- unc-17 (Vesicular acetylcholine transporter unc-17): (Nematoda Life Stage, in situ reporter) PMID:26705699
- che-2 (WD_REPEATS_REGION domain-containing protein): (Nematoda Life Stage, in situ reporter) PMID:10518500
- unc-130 (Forkhead box protein unc-130): (Nematoda Life Stage, in situ reporter) PMID:11018016
- eat-20 (Abnormal pharyngeal pumping eat-20): (Nematoda Life Stage, immunohistochemistry) PMID:10655217
- ceh-13 (Homeobox protein ceh-13): (Nematoda Life Stage, in situ reporter) PMID:12812794
- che-13 (Intraflagellar transport protein che-13): (Nematoda Life Stage, in situ reporter) PMID:12651157
- bbs-2 (BBSome complex member bbs-2): (Nematoda Life Stage, in situ reporter) PMID:14520415
- ldb-1 (LIM domain-binding protein 1;LIM interaction domain-containing protein): (Nematoda Life Stage, in situ reporter) PMID:10993673
- bbs-8 (Tetratricopeptide repeat protein 8): (Nematoda Life Stage, in situ reporter) PMID:14520415
- dmd-3 (Doublesex- and mab-3-related transcription factor dmd-3): (Nematoda Life Stage, in situ reporter) PMID:18550714
- lov-1 (Location of vulva defective 1): (Nematoda Life Stage, in situ reporter) PMID:10517638
- pkd-2 (Polycystin-2): (Nematoda Life Stage, in situ reporter) PMID:18261976; (Nematoda Life Stage, in situ reporter) PMID:10517638; 2 more
- cho-1 (High-affinity choline transporter 1): (Nematoda Life Stage, in situ reporter) PMID:26705699
- bbs-1 (BBSome complex member BBS1): (Nematoda Life Stage, in situ reporter) PMID:14520415
- mab-23 (DM domain-containing protein mab-23): (Nematoda Life Stage, in situ reporter) PMID:12231628
- osm-5 (Intraflagellar transport protein 88 homolog): (Nematoda Life Stage, in situ reporter) PMID:11290289; (Nematoda Life Stage, immunohistochemistry) PMID:11290289
- crim-1 (Cysteine-rich motor neuron 1 protein;Cysteine-rich motor neuron 1 protein-like): (Nematoda Life Stage, in situ reporter) PMID:17869238
- mab-21 (Protein male abnormal 21): (Nematoda Life Stage, in situ reporter) PMID:11500979
- ins-2 (putative insulin-like peptide beta-type 2): (Nematoda Life Stage, in situ reporter) PMID:11274053
- arl-6 (ADP-ribosylation factor-like protein 6): (Nematoda Life Stage, in situ reporter) PMID:15314642
- mab-3 (Protein male abnormal 3): (Nematoda Life Stage, in situ reporter) PMID:11003845
- mab-20 (Semaphorin-2A): (Nematoda Life Stage, in situ reporter) PMID:10648234
- mec-6 (Mechanosensory abnormality protein 6): (Nematoda Life Stage, in situ reporter) PMID:12478294
- sop-3 (Mediator complex subunit 1;Mediator of RNA polymerase II transcription subunit 1.1): (Nematoda Life Stage, in situ reporter) PMID:11171401
- ida-1 (Receptor-type tyrosine-protein phosphatase-like ida-1): (Nematoda Life Stage, in situ reporter) PMID:11086294

Structure: R4AR
Post-embryonic cell of pedigree V6R.pppapaaa, male sensory rays, neuron, striated rootlet.
Identifier: WBbt:0004029
Synonyms: V6R.pppapaaa
Parent terms: is a post-embryonic cell; is a R4A; part of ray 4 right
